Organism: Homo sapiens
Source: Enrichr library Rare Diseases GeneRIF ARCHS4 Predictions
Set type: genes associated with a disease
Resource: https://www.ncbi.nlm.nih.gov/gene/about-generif

Genes (200):
ABCC1, ABCD1, ABL1, ACTN1, ACTN4, ADAM15, ADAM9, AKT1, AKT1S1, ANAPC2, ANKRD52, AP3D1, APH1A, ARHGAP31, ARHGEF11, ATP13A3, B4GALT5, BAX, BCL3, BCL9L, BLTP2, CALR, CAPN1, CAPN2, CAPNS1,
CARM1, CD151, CD81, CDC42BPB, CEBPB, CENPB, CHMP4B, CHPF2, CLCN7, CLIC4, CLPTM1, CLUH, CNOT12, CRTAP, CTNNA1, CTSZ, CYFIP1, DAPK3, DLST, EHD1, EHD4, EIF3B, EIF4G1, ENG, ERF,
FAM120A, FLII, FLNA, FOSL2, FURIN, GAA, GALNT2, GANAB, GATAD2A, GIPC1, GNB2, GPR107, GRINA, GRN, HDGF, HDLBP, HELZ2, HNRNPUL1, ICAM1, IER3, IFFO2, INF2, INPPL1, INTS1, IRAK1,
ISY1-RAB43, ITGB5, ITPKC, JUP, KDM5C, KLF16, LAMC1, LAMP1, LASP1, LMNA, LRP10, LRRC59, MAFG, MAN2B1, MAP3K6, MAPKAPK2, METRNL, MGAT1, MGAT4B, MICALL1, MINK1, MMP14, MOGS, MSC, MYH9,
MYO1C, MYO1E, MYO9B, MYOF, NACC1, NAGLU, NCOR2, NDST1, NECTIN2, NFE2L1, NFKB2, NIBAN2, NIPAL4, NOP9, NUCB1, OGFR, P4HB, PDCD1LG2, PERP, PFKFB3, PHRF1, PI4K2A, PIEZO1, PIM3, PKM,
PLAUR, PLCB3, PLEKHM2, PLXNB2, PLXND1, PNPLA6, PPARD, PPIF, PSMD3, PTBP1, PTPA, PTPN1, PVR, PXDC1, RAB35, RAB5C, RAD23B, RARG, RHOC, RNF19B, RPS6KA4, RRBP1, S100A11, SACK1G, SBNO2,
SCAF1, SDC1, SDC4, SDF4, SEC61A1, SELENON, SEPTIN9, SHC1, SLC12A4, SLC27A4, SLC39A7, SLC4A2, SMG5, SNX33, SNX9, SPHK1, SPSB1, SQOR, SQSTM1, SRC, SRXN1, SUPT6H, SURF4, SZRD1, TAOK2,
TFE3, TICAM1, TJP2, TLN1, TMBIM1, TMEM127, TMEM63B, TNIP1, TPD52L2, TPM4, TRAF7, TRIM25, TRIP10, TSPAN4, TTYH3, TUBB6, U2AF2, UBE2Z, UPF1, VCP, WDR1, YKT6, ZC3H12A, ZC3H7B, ZDHHC5

Set: Leukoplakia
